# Langer mesomelic dysplasia

Organism: Homo sapiens
Source: Orphanet rare diseases and associated genes

A rare, genetic skeletal dysplasia characterized by severe disproportionate short stature with mesomelic and rhizomelic shortening of the upper and lower limbs.

Associated genes (1):
- SHOX (SHOX homeobox): disease-causing germline mutation(s) (loss of function), PMID:12116254 PMID:20301394

Identifier: ORPHA:2632
Parent terms: is a Mesomelic and rhizo-mesomelic dysplasia
